Organism: Schizosaccharomyces pombe
Source: Gene Ontology annotations
Aspect: biological process
Evidence codes: IEA electronic annotation

Genes annotated directly (2):
- fnx1 (vacuolar amino acid transmembrane transporter Fnx1): involved in, IEA
- fnx2 (vacuolar amino acid transmembrane transporter Fnx2): involved in, IEA

GO term: asparagine transport
The directed movement of asparagine, alpha-aminosuccinamic acid, into, out of or within a cell, or between cells, by means of some agent such as a transporter or pore.
Identifier: GO:0006867
Parent terms: is a neutral amino acid transport; is a carboxylic acid transport; is a nitrogen compound transport
